Organism: Homo sapiens
Source: Biocyc, Enrichment Map gene sets

Genes (1):
CYP2E1

Pathway: carbon disulfide oxidation III (metazoa)
Identifier: PWY-7926
